GO term: lipid catabolic process
Species: Schizosaccharomyces pombe
Database: Gene Ontology annotations
Description: The chemical reactions and pathways resulting in the breakdown of lipids, compounds soluble in an organic solvent but not, or sparingly, in an aqueous solvent.
Identifier: GO:0016042
Synonyms: lipid breakdown; lipid catabolism; lipid degradation; lipolysis
Parent terms: is a lipid metabolic process; is a catabolic process
Child terms with annotated genes: fatty acid catabolic process (7); phospholipid catabolic process (12); sphingolipid catabolic process (2); glycerolipid catabolic process (14)
Aspect: biological process
Evidence codes: IC inferred by curator; ISO sequence orthology; NAS non-traceable author statement

Genes annotated directly (4):
- rog1 (lipase): involved in, ISO
- SPOM_SPAC20G8.02 (DDHD family phospholipase): involved in, IC
- SPOM_SPAPB1A11.02 (esterase/lipase): involved in, ISO
- SPOM_SPCC1020.13C (DDHD family phospholipase): involved in, NAS

Further genes annotated to more specific terms (25):
- atg15 (autophagy-associated lipase Atg15)
- ayr1 (1-acyldihydroxyacetone phosphate reductase)
- css1 (inositol phosphosphingolipid phospholipase C Css1)
- etf1 (electron transfer flavoprotein alpha subunit)
- etf2 (electron transfer flavoprotein alpha subunit)
- fah1 (acetamidase)
- fah2 (fatty-acid amide hydrolase)
- gde1 (glycerophosphoryl diester phosphodiesterase Gde1)
- hac1 (2-hydroxyacyl-CoA lyase Hac1)
- mgl1 (serine hydrolase)
- mpo1 (fatty acid alpha-oxygenase Mpo1)
- ned1 (lipin, phosphatidate phosphatase Ned1)
- nte1 (lysophospholipase)
- pgc1 (glycerophosphoryl diester phosphodiesterase)
- plb1 (lysophospholipase 1)
- plb2 (phospholipase)
- plb3 (lysophospholipase Plb3)
- plb4 (phospholipase)
- plb5 (phospholipase Plb5)
- pld1 (phospholipase D Pld1)
- plg7 (1-alkyl-2-acetylglycerophosphocholine esterase)
- ptl3 (triacylglycerol lipase)
- SPOM_SPAC57A10.08C (carboxylic ester hydrolase)
- SPOM_SPBC1348.10C (phospholipase)
- SPOM_SPBPJ4664.05 (uncharacterized protein)
